Organism: Caenorhabditis elegans
Source: Gene Ontology annotations
Aspect: cellular component
Evidence codes: IEA electronic annotation

Genes annotated directly (1):
- cle-1 (Collagen alpha-1(XVIII) chain;Endostatin domain-containing protein;Fibronectin type-III domain-containing protein): located in, IEA

GO term: solid phase of interstitial matrix
The solid compartment of the interstitial matrix, including interstitial collagens such as fibrillar and fibril-associated collagens and non-collagenous glycoproteins like fibronectin and elastin.
Identifier: GO:0140151
Parent terms: is a external encapsulating structure; part of interstitial matrix
